Gene set: t69-brown-adipose_consensus
Species: Rattus norvegicus (genes given as human orthologs)
Database: Harmonizome dataset MoTrPAC Rat Endurance Exercise Training
Set type: tissue sample
Association: gene-tissue sample association by differential expression of gene across tissue samples
Measurement: gene expression by RNA-seq

High expression (1470):
CYBB LCP1 IRF8 GPNMB LILRB4 CD68 IFITM1 COTL1 MYO1F CIB2 MTCO2P12 LAPTM5 ITGB2 PLD3 NFAM1 ITGAL TYROBP ACAT1 FH IVD RAC2 B2M ATP1A2 WDFY4 COX8BP
NCF1 FCER1G CD44 PTPRC DECR2 C2 ACADM CCDC88B PLD4 TMEM176B FGR SELPLG APOE CORO1A BCL2A1 ARHGAP30 TAP1 C3 AQP1 SERPING1 MYO1G SPI1 MDH2 SLC11A1 IRF7
FAM20C BIN2 ALDH7A1 CD53 CD74 DECR1 HCLS1 UCP2 TMSB4X CIITA CSF2RB ACSM5 GBP5 UNC93B1 TAPBP PSMB8 GNA15 GBP2 COX6B1 HADHA TIMM17A HAGH POU2F2 HCK ITGAM
INPP5D NDUFS4 FERMT3 AKNA HMOX1 RPS6KA1 ITGAX MAP1LC3A ECI1 EFHD2 ACAA2 TOP2A UQCRFS1 SYK PTPN6 RETSAT UQCRB PRDX3 TIPE2 ALB ATP5F1B CPT2 GM2A SDHA TRPV2
MKI67 NCKAP1L MMUT LILRB3 COX5A EVI2B TMEM50B P2RX4 UBD HADHB PSMB9 TNFAIP2 NDUFS2 CASP4 FYB1 SUCLG2 IDH3G SASH3 NDUFV1 UQCRQ PLA2G7 PXMP2 LGALS3BP GDE1 IRF1
SLC12A2 MX1 SPN CXCL9 PLLP RAB7B VCAM1 ARHGAP45 ATP5F1A CTSS UQCRC1 SLC16A2 SIRPA IFI30 IRAK1 SH3BP1 CTSL FCGR1A ATP5MF ALDH4A1 CSF2RA MRPS21 GATD3 CSF1R ICAM1
GRN PMPCA ACOT11 GMFG CYP4B1 BOLA3 ETFDH ADCY7 ARPC1B GLUL ETFBKMT SLA LGMN ARHGEF2 PPT1 NDUFS1 ACADS PLXNB2 MICOS13 CLEC7A CYC1 ACADL NAPSA SOD3 KLHL7
SSC5D TNFRSF14 CCL5 COX7C NDUFA3 PIK3R5 MCCC2 BOC ALDH6A1 IL1RN SIGLEC1 CCR5 TMEM70 NDRG1 PRKCB C1QB PLEK BCKDHB PSD4 HK3 APOBR SLC27A2 CAPG MRC1 LSP1
TUBB FAM151A NDUFB8 SLC29A1 DOK2 ALCAM SEPTIN6 GBP7 C1R FOLR2 PMPCB C1QA ATP5F1D PARVG TNFRSF1B BGN SUOX SLFN13 CLU CYFIP2 CST7 NDUFC1 COQ9 CP PPIF
ATP1A1 PRDX1 ECI2 COXFA4 STAT3 CHI3L1 HSDL2 GPX4 PREX1 MMP14 MAN2B2 ATP5PO COX6C ARHGAP9 NDUFB3 LRPPRC SLPI TXN2 HSD17B4 SLC25A20 TMEM176A RAB31 NDUFA12 CLIC1 DLD
PARP14 NDUFS8 TRIB3 LCP2 SUCLG1 AIF1 IDH3A HSPE1 FMNL1 COL6A1 NPM3 COX5B ITK NDUFB5 SEMA4A ANPEP MPC2 PARP9 EIF4E2 OPA1 LCK FAM3C UNC5B COLEC12 PANK1
NDUFA7 NFKB2 TNS3 GABARAPL2 HSPD1 ATP5PB BCKDHA ATP5MG CYBA UQCRH MOB3A VSIR NDUFB6 MRPL37 MOV10 IRGM GCK NFS1 NAAA KLRK1 CXCL16 C4B ZYX TLCD3B NDUFA9
HK2 COX7B ABCG1 MRPL40 PFKL VWA8 ARRDC3 DHCR7 ETFA IGHM GBP4 MICOS10 SAMHD1 IL2RB COL15A1 IL18BP MFN2 COQ3 CPXM1 GID4 IKZF1 NDUFS5 IL2RG ABCA1 NDUFB9
MAP4K1 NDUFB2 GFM1 CYTH4 PDE3B UAP1L1 ABHD1 LIMD2 ATP5F1E HSP90B2P CRACR2B CST3 NDUFAB1 GADD45A CD4 SPG7 PTPRJ NDN IGFBP4 STS TLR8 TBC1D9 ACADVL TSPO COG2
PIGQ GLYCTK IRF5 TMEM250 IL21R COQ6 TPM4 EMILIN1 NDUFA2 NDUFS3 IL18RAP ISCU TIMP1 C1S CHPT1 FMC1 MLF2 EMP3 CD300LB ACTB IL17RA TMEM131L AFG3L2 BSG PRKCD
PTAFR CGNL1 PLTP RUNX2 EPSTI1 PLK1 GCDH SDHB STIP1 CD83 UQCRC2 YBX1 ALDH5A1 UCP1 CCR7 POLDIP2 RNF213 NDUFV2 PLA2G2D SKP1 ELF1 ECH1 PLXNA1 LY6E HIPK2
HAPLN4 TMEM229B GRPEL1 TRIM67 IARS2 GNPAT TUFM SLC15A3 NCF4 PTPRO CXCL10 ACSF2 CD300LF HIBCH IKBKE METRNL HIBADH POLR2D COA5 CD6 SLMAP GUSB TIMM21 MSN GALNT6
CXCR3 ATP5ME SDHC LRRC58 IL18R1 MTCH1 IGFBP5 ACP5 GPLD1 CYTIP SH3BGRL3 TRAF3IP3 MARCKS ADRB3 STING1 UQCR11 HMGB2 MRPL38 MRPL55 MMP12 DBT ST14 TGFBI OTOP1 ENTPD2
LMNB1 EHD4 MAST3 BRD8 SAMD9 B4GALT6 ALDH1L1 ATP5F1C ATP6V0E1 MRPS15 PLEKHO2 RARRES1 IDH3B SLC18A1 UQCC3 GVINP1 BCAT1 COX8A NDUFB11 MMP7 ARHGDIB ARL11 SLC4A4 CD5 RBSN
SOD1 PHB1 GNAI2 GLIPR1 SLAMF8 ATP1A3 MYO5A MATK ACAP1 LY86 FABP3 POMGNT1 GUF1 BPNT1 RMDN3 THRSP IQGAP3 LETMD1 TCF7 CD84 KIFC2 SYT7 ACO2 KCNN4 COX4I1
COL6A2 PGAM1 PCCA SLAMF9 SERPINE2 DPAGT1 PHYH NDUFAF1 CX3CL1 CHCHD10 NEK6 MRPL42 PTK2B SUCLA2 TEX261 TGFB1 MYH7B LDHD NDUFB4 LETM1 SEC61G TMED3 NUDT19 ABCD3 MLKL
CLTB STAT2 DAPP1 PIK3CD MMP2 MRPL41 CRB3 MX2 SIPA1 MNDA LGR6 PDGFRB COX6A1 GPD1 ELOVL5 UQCR10 CLSTN3 MTCH2 CITED2 LGALS3 DAG1 MSR1 MECR ARL2BP SOD2
DDIT3 SDHD FCHSD2 CNN2 ATRNL1 EVI2A RALGDS IL10RA D2HGDH UROD NDUFA13 AACS PTPN22 TARS2 CD27 ARHGAP35 ACAD10 AUH PFN1 MYOF MARCKSL1 S100A4 STK10 PML IGSF8
RNF152 COMMD9 ENO1 ZAP70 TMEM14C SIRT3 FAM177A1 G6PC3 NFKBIE MIGA2 PCOLCE GIMAP4 GHITM COL1A2 IGF2BP1 ACADSB AHCYL1 KYAT1 AGPAT3 ATF3 DLST NDRG2 GPAT4 MSRB2 ACOX1
POPDC2 MYADM ITM2C RASA3 APBB1IP PDE3A BST2 FBN1 TBKBP1 CAMSAP3 TRAPPC10 ARL5C ATP5IF1 NPC2 BAIAP3 CD3E TNFAIP3 CD2 SRGAP3 AXL ACOT8 PREX2 GAS7 AIFM1 NIBAN1
METAP1D USP18 DAB2 DHODH DESI1 EPHX2 CD8A DOCK8 SORBS1 C3AR1 FYN PLEKHO1 CTSH NR0B2 TAGLN2 XCR1 IMMT CBS KIF21B ACTR3 HSPH1 VPS13D ACVR1C SCD5 ARRB2
LAMB1 PSTPIP1 PCSK6 AP1S2 DENND1C ACY3 C1QC NDUFA5 ZBED5 SLC35A4 IL1B NDUFA11 UBASH3A CARS1 ABHD5 TLR7 SLAMF6 XRCC6 TLR9 SH3BP2 ADGRG5 SHTN1 ECHDC1 CHORDC1 MPC1
SAMM50 VEGFA NLRC3 TTC7B RGS7 RIN3 NEURL4 AGT CISD3 SCP2 CHPF KLHL29 PLCG2 WFS1 MARCHF5 ALDH2 MCCC1 AIG1 OLFML1 PAK1 LRRFIP1 APAF1 IGSF6 SLC25A42 CLEC10A
SEPTIN9 FAHD1 CMTM7 EIF4EBP2 DNAJA1 PEX6 PET100 MICAL1 MCOLN2 ANKRD40 NLRC5 TREM2 ACE2 EPAS1 STMN3 TCIRG1 ATP5PD NDUFS7 PPARGC1B MCRIP1 PLXDC2 MTARC1 TENT5C CHCHD3 ASB8
CD33 PDHA1 DLAT JAK2 C5AR1 TNS1 NAV1 PLXND1 CPT1B RIPOR2 IFITM3 CLDN5 CTSA INTS4 SLC37A2 TUBB2B MCUR1 LTB TIFAB CRLS1 WAS GSDMD MYCL PLP2 GATB
MRPL12 TIMM10 CS S1PR2 SLC25A39 FLT3 CFB PYURF ENPEP MPO CCL21 CD300E NEURL1B CCT8L1P MRPL51 F3 MS4A4A BIRC3 PGAP2 TIMM50 ODC1 PHYHD1 PTPN23 PPP1R3C ARHGAP4
LYN TMEM143 PTPRCAP FGL2 ATPAF2 MAGT1 TRERF1 C7 PLCD1 GLRX MAP3K1 FLAD1 FKBP8 SOAT1 RSPH14 DDR2 SFXN1 CDC42SE2 NDUFA6 PDHB CD37 CLTA NDUFV3 TLR2 CDIP1
CNTNAP1 GALNT7 HYOU1 SCARB1 RELT DSC2 RPS4X ADGRE1 GRB14 ALAS1 CRAT GFM2 MME ACSL1 LYPLA1 RFK ZC3H12D PALD1 FCGR3A NIN RAB5B SHC1 C1QBP FAM117B PSMB10
S100A6 MMRN1 HID1 LMAN2L PRDX2 EBI3 DELE1 WIPF1 TEX264 SGK2 REEP5 DNAJC15 FURIN GNPDA1 AKR7A2 IKZF3 COL3A1 FGD3 RASSF5 CAT TM6SF2 LHFPL2 CXCL11 COQ5 DHX58
SLC7A5 PRSS8 UGCG KCNH1 IDH2 TFEC RPS15 SLC12A9 NUDT13 SPP1 WDR45 BAIAP2 JAML MRPL50 MRPL20 ETFB BID APEH PIK3CG ARHGAP18 CD248 LIMA1 ENPP3 CYB5B PRDM16
GBP6 BAHCC1 MRPL16 ITPR1 OS9 MMACHC PCCB HVCN1 DGKZ SLC7A1 COQ10B TMEM135 RBFA KBTBD11 MAP1A GPSM1 GRK6 ORAI2 FOXO1 CEL RBPMS2 ITGB7 B3GNT2 NME1 VAV1
CTSC LAMA2 RNASET2 TMEM63B CLPB GDF5 GZMK SEZ6L2 TLR5 SEC14L1 ITPRID2 SNX20 MRPS11 FAM167A ADAM19 RASSF2 PRELID3B CEP104 CARHSP1 SEPTIN1 FABP4 PLIN5 TBX21 NTAN1 PYROXD2
TNC RPP25 ABCF3 SLC30A9 PSMA6 TBC1D24 CSAD PDPR IFI44 PRKACA CD93 CLIC5 ATG2A FASTKD4 CD5L FAM162A NDUFB7 PGK1 SLC2A4 FDPS CLYBL MRPL2 TBXAS1 TEC ME1
TMEM268 LAMTOR2 GLUD1 FAHD2A CMTM6 CABLES1 ECM1 DDB1 CASP3 LYVE1 PLAUR MYLK RPS23 CGRRF1 DNM1 STOML2 BLNK GPSM3 FZD4 VASP DTX3L SLC29A3 RHOG CREB3L1 MEFV
HEPH PRR13 MRPS27 CLCNKB RSAD2 ARHGAP22 SYNPO CFP RNF2 GDF15 SLC25A22 PAM16 MYO7A ACP3 NRROS HNRNPA1 EVL ATP5MK EFEMP1 WSB1 AKAP1 HSD17B10 REEP3 NRCAM GSTT1
EMC6 PDHX CD180 FCRL2 PYCARD HSD17B8 BLK SUDS3 SERPINB8 SOX6 GALNS PSMA3 AHSA1 APOBEC1 MST1 ADTRP FAM50A SELL GNA12 PARP1 DHRS4 POLR2E GNAS LRP6 EPB41
MRPS7 LRRC25 NDUFB10 ABHD4 MRPS28 GUK1 MCEE KMO TUBB6 TSPAN12 TUT1 ARPC5 NAB2 AGK FARS2 SDF2L1 UBE2A PARP8 GTSE1 ARPC3 MRC2 GCSH ASS1 ICOS EGLN2
CHKB DYNLT3 CISD1 NT5E RHOV SERINC4 PTDSS2 MRPS22 SHISA5 HEXA NIBAN2 INCENP BCL11B BATF PDLIM4 AHR CD247 PLSCR1 RETN SLC8A1 MRPL4 SF3B5 CRLF2 ISCA1 MRPL17
ARAP1 MDH1 PINK1 RPL18 IGF2R TNFSF12 TIMP2 LILRB1 RCBTB1 PCYT2 RHOBTB3 MIMS1 NLGN2 GAS2L3 COPS6 CTSW MRPL3 ATL2 GLRX5 ST6GALNAC6 NUPR1 RAB11FIP1 P2RY6 EIF5A BCHE
DCAF15 TMEM79 CASP1 ECHDC2 MET GPD2 PRDX5 GSK3A LANCL1 RUNX1 PERM1 FTH1 MCM3 ANGPTL7 SAT1 RGS10 HERC6 ATG16L2 RPLP0 PTCD3 OTULINL PKN2 ADHFE1 C1QTNF1 RTP4
ME2 SUPV3L1 ATXN2 CALHM6 HMGCL ECSIT CTSB CYB561A3 RPE FLNB SNED1 FXYD1 THRA TM4SF19 TMBIM6 SERINC1 MRS2 NCS1 WDR91 CCDC8 RAB27A SLC39A8 PSME1 STK16 ADAR
BEST1 UNC13D SIGLEC5 LMO2 MTHFD2 ENG OXA1L REEP6 TLR6 IQGAP1 YWHAB MOCS2 PPA2 BTG1 CLUH STAT4 CSNK2B RPS5 LUM POGLUT3 JAK3 KLHDC10 MACROH2A2 RAB11FIP4 RESP18
MRTFA XPNPEP2 ETV5 TSPYL5 FITM2 EMC4 TXNIP KHDRBS3 ST3GAL4 TP53INP2 SH3BGRL NDUFC2 ABCB8 IBA57 OASL MFAP4 CAPN1 TAOK3 CNDP1 ADGRG6 MRPS12 LRP8 ACAD11 CLIP2 DPP7
SPON1 STBD1 BTNL9 PLK4 NR1H3 DGAT1 ADCY5 SAMSN1 EIF4G1 ENPP5 CMPK2 ACTG1 LILRP2 ELK3 FASN LDHB LASP1 COX17 MYO10 RC3H1 ACSS3 DUSP2 MRPL10 ELMO1 CFAP44
ABR AOAH PMEPA1 DDX39B FCHO1 GTPBP2 PSMD8 IL13RA1 AURKB PARK7 SLC25A19 FLNA ACSF3 FLT1 G6PD SLC14A1 APOOL FEM1C CTSK VDAC2 TBC1D10C CROCC TNFSF8 RDH13 RGS1
GBE1 CORO1C HIP1 GPR183 SMPD1 PPP2R2C C1QTNF6 FNDC5 ARHGEF3 NF2 EZR SP110 ASAH1 ECT2 SRPK2 ADAMTS2 GYS2 NR2F6 KCNAB2 TSPAN17 IL16 DOP1B UQCC1 UGT1A6 EI24
COL1A1 PNPLA8 SOCS1 CLCN4 SWAP70 GRAP CHP1 COPS7A SLC22A3 RHBDF2 HLTF EMP2 SPG11 LTN1 EMP1 PPP1R18 GJA1 BCAP31 ARHGAP25 UBQLN1 HNRNPA3 FOXP4 AGPAT1 INAFM1 CLPTM1
HIGD1A PCBD1 CXCR4 SPSB1 ACLY TAPBPL PTPN18 CDC123 ATP8B2 MFGE8 FABP5 DAD1 FRMD4B RCAN1 RPL37A MCM4 LGALS9 LRRC8B PDE4A NLRP3 CAPNS1 NIPAL3 CD200R1 RRM2 RPL32
PTGR2 FAM107B LURAP1 GRIFIN DOT1L NOTCH2 PCYT1A NCOR2 CARD14 CACNB3 AGPAT2 WIPF3 XAF1 CXCL13 RBPJ DNMT1 HPCAL1 MAPRE3 ATP13A2 UHRF2 ZER1 DYNLL2 LRRK1 MOB1A ANO10
BCL2L11 UBE2B SLC12A4 VEGFD CD22 BORCS7 CDC42SE1 ESRRA ATP1B1 CDK16 DNAJA3 IKBKB PKIB HASPIN CHRNB4 TFB2M SLC9A9 FAM221A UBE3B PTPN7 OXSM PIK3AP1 DOCK11 RACK1 PSAP
PLET1 BCL7A SCIMP CD80 MRGPRX2 UXT RPL12 GZMM TIMM44 SLC43A1 MFF STAT6 MPZL2 DEFA6 OAS3 KCNQ4 NUDT7 RPS27 KCND3 MERTK TNFSF10 EPB41L1 LIMS2 HOPX HSH2D
CTSZ LPAR6 ANAPC5 RGL3 OXNAD1 GPAM UBA7 FLI1 RELL1 FANCA TSLIG3C JCHAIN HIPK1 ATAT1 KCNA5 MPDU1 MAP1B RPL15 UBAP2 ASPN STMN1 ACE MCRIP2 P4HB MLYCD
RPS2 GLTP GLB1 IKZF5 SPINT2 PPM1H H3-3A RAD9B ZNF418 RGS18 TMEM33 HINT1 RAI2 SNX3 CNPY3 PLA2G6 KCNB1 CNP NAGLU PGAP4 RTL8A CD3D PLA2G2A MOB3C PLVAP
LTBP4 ODAD4 RPL31 EMB KPNA4 CTTNBP2NL ITGB4 HOGA1 SH2D2A TGM2 PAPOLA PLAAT3 ENC1 ZBTB7C PHPT1 WBP1L CPM RCAN3 CD7 FNBP1
